regulation of T cell proliferation
Homo sapiens, Gene Ontology annotations

Any process that modulates the frequency, rate or extent of T cell proliferation.

Identifier: GO:0042129
Synonyms: regulation of T lymphocyte proliferation; regulation of T-cell proliferation; regulation of T-lymphocyte proliferation
Parent terms: is a regulation of lymphocyte proliferation; is a regulation of T cell activation
Regulates: regulates T cell proliferation
Child terms with annotated genes: regulation of immature T cell proliferation (9); positive regulation of T cell proliferation (84); negative regulation of T cell proliferation (56); regulation of activated T cell proliferation (40); regulation of alpha-beta T cell proliferation (31)
Aspect: biological process
Evidence codes: IBA biological aspect of ancestor; IDA direct assay; IEA electronic annotation; IMP mutant phenotype; ISS sequence or structural similarity; TAS traceable author statement

Genes annotated directly (8):
- CD209 (CD209 molecule): acts upstream of or within, IDA PMID:12456590
- EBI3 (Epstein-Barr virus induced 3): involved in, IDA PMID:12121660
- IL27 (interleukin 27): involved in, IDA PMID:12121660; IEA; ISS; IBA
- LGALS3 (galectin 3): involved in, IMP PMID:8692888; IEA
- TNFRSF1B (TNF receptor superfamily member 1B): involved in, ISS (occurs in macrophage; occurs in spleen; occurs in microglial cell; occurs in spleen); IBA; IEA
- TNFSF18 (TNF superfamily member 18): involved in, ISS; IEA
- TNFSF8 (TNF superfamily member 8): involved in, TAS PMID:8391931
- TNFSF9 (TNF superfamily member 9): involved in, TAS PMID:8088337

Genes annotated directly: involved in, IEA (7):
RAC2, CD28, LGALS9, LGALS9B, VTCN1, CTLA4, LGALS9C

Complexes and other annotated entities (1):
- Interleukin-27 complex: involved in, IDA PMID:12121660

Further genes annotated to more specific terms (130):
- CCDC88B (coiled-coil and HOOK domain protein 88B)
- TWSG1 (twisted gastrulation BMP signaling modulator 1)
- BTN2A2 (butyrophilin subfamily 2 member A2)
- IL21 (interleukin 21)
- PLA2G5 (phospholipase A2 group V)
- GNRH1 (gonadotropin releasing hormone 1)
- FADD (Fas associated via death domain)
- PRKAR1A (protein kinase cAMP-dependent type I regulatory subunit alpha)
- ANXA1 (annexin A1)
- CD55 (CD55 molecule (Cromer blood group))
- TGFBR2 (transforming growth factor beta receptor 2)
- AIF1 (allograft inflammatory factor 1)
- SLAMF1 (signaling lymphocytic activation molecule family member 1)
- PRNP (prion protein (Kanno blood group))
- SHH (sonic hedgehog signaling molecule)
- IL1A (interleukin 1 alpha)
- HLA-A (major histocompatibility complex, class I, A)
- FOXJ1 (forkhead box J1)
- CD1D (CD1d molecule)
- CRTAM (cytotoxic and regulatory T cell molecule)
- CD3E (CD3 epsilon subunit of T-cell receptor complex)
- TNFRSF13C (TNF receptor superfamily member 13C)
- CR1 (complement C3b/C4b receptor 1 (Knops blood group))
- IL4I1 (interleukin 4 induced 1)
- CDKN2A (cyclin dependent kinase inhibitor 2A)
- AGER (advanced glycosylation end-product specific receptor)
- JAK2 (Janus kinase 2)
- IL6ST (interleukin 6 cytokine family signal transducer)
- DLG5 (discs large MAGUK scaffold protein 5)
- LILRB4 (leukocyte immunoglobulin like receptor B4)
- FOXP3 (forkhead box P3)
- SLC7A1 (solute carrier family 7 member 1)
- HLA-DRB1 (major histocompatibility complex, class II, DR beta 1)
- LEP (leptin)
- IGFBP2 (insulin like growth factor binding protein 2)
- CD70 (CD70 molecule)
- IL18 (interleukin 18)
- NR5A2 (nuclear receptor subfamily 5 group A member 2)
- IL12A (interleukin 12A)
- BTLA (B and T lymphocyte associated)
- LAPTM5 (lysosomal protein transmembrane 5)
- RIPK3 (receptor interacting serine/threonine kinase 3)
- CD4 (CD4 molecule)
- MIR181C (microRNA 181c)
- NCKAP1L (NCK associated protein 1 like)
- TMEM131L (transmembrane 131 like)
- TMIGD2 (transmembrane and immunoglobulin domain containing 2)
- MAPK8IP1 (mitogen-activated protein kinase 8 interacting protein 1)
- IL12RB1 (interleukin 12 receptor subunit beta 1)
- PDCD1LG2 (programmed cell death 1 ligand 2)
- TYK2 (tyrosine kinase 2)
- IL6 (interleukin 6)
- TRAF6 (TNF receptor associated factor 6)
- SCRIB (scribble planar cell polarity protein)
- CLECL1 (C-type lectin like 1)
- SLC4A2 (solute carrier family 4 member 2)
- HAVCR2 (hepatitis A virus cellular receptor 2)
- RASAL3 (RAS protein activator like 3)
- CCR2 (C-C motif chemokine receptor 2)
- RC3H1 (ring finger and CCCH-type domains 1)
- VSIG4 (V-set and immunoglobulin domain containing 4)
- CD40LG (CD40 ligand)
- TNFRSF21 (TNF receptor superfamily member 21)
- VCAM1 (vascular cell adhesion molecule 1)
- GPNMB (glycoprotein nmb)
- PTPRC (protein tyrosine phosphatase receptor type C)
- GLMN (glomulin)
- PLA2G2A (phospholipase A2 group IIA)
- TNFSF4 (TNF superfamily member 4)
- TARM1 (T cell-interacting, activating receptor on myeloid cells 1)
- SH3RF1 (SH3 domain containing ring finger 1)
- LILRB2 (leukocyte immunoglobulin like receptor B2)
- HMGB1 (high mobility group box 1)
- PPP3CA (protein phosphatase 3 catalytic subunit alpha)
- HLA-DPA1 (major histocompatibility complex, class II, DP alpha 1)
- PYCARD (PYD and CARD domain containing)
- RIPOR2 (RHO family interacting cell polarization regulator 2)
- PTPN11 (protein tyrosine phosphatase non-receptor type 11)
- IL1B (interleukin 1 beta)
- PLA2G2F (phospholipase A2 group IIF)
- EPO (erythropoietin)
- IL23A (interleukin 23 subunit alpha)
- ZP4 (zona pellucida glycoprotein 4)
- CLC (Charcot-Leyden crystal galectin)
- IRF1 (interferon regulatory factor 1)
- IL2RA (interleukin 2 receptor subunit alpha)
- CD6 (CD6 molecule)
- ICOSLG (inducible T cell costimulator ligand)
- LILRB1 (leukocyte immunoglobulin like receptor B1)
- HLA-G (major histocompatibility complex, class I, G)
- BMP4 (bone morphogenetic protein 4)
- PLA2G2D (phospholipase A2 group IID)
- MIR21 (microRNA 21)
- CD24 (CD24 molecule)
- IL15 (interleukin 15)
- VSIR (V-set immunoregulatory receptor)
- SDC4 (syndecan 4)
- BMI1 (BMI1 proto-oncogene, polycomb ring finger)
- CD46 (CD46 molecule)
- CCL5 (C-C motif chemokine ligand 5)
- ZP3 (zona pellucida glycoprotein 3)
- IGF1 (insulin like growth factor 1)
- CEBPB (CCAAT enhancer binding protein beta)
- CD81 (CD81 molecule)
- IL23R (interleukin 23 receptor)
- PNP (purine nucleoside phosphorylase)
- NCK2 (NCK adaptor protein 2)
- CCL19 (C-C motif chemokine ligand 19)
- XCL1 (X-C motif chemokine ligand 1)
- HLA-DPB1 (major histocompatibility complex, class II, DP beta 1)
- IL4 (interleukin 4)
- SPN (sialophorin)
- IL2 (interleukin 2)
- ARG2 (arginase 2)
- HLA-E (major histocompatibility complex, class I, E)
- ARG1 (arginase 1)
- IHH (Indian hedgehog signaling molecule)
- TFRC (transferrin receptor)
- IL12RB2 (interleukin 12 receptor subunit beta 2)
- NCK1 (NCK adaptor protein 1)
- TNFRSF14 (TNF receptor superfamily member 14)
- MIR30B (microRNA 30b)
- IGF2 (insulin like growth factor 2)
- ZBTB7B (zinc finger and BTB domain containing 7B)
- IL10 (interleukin 10)
- HLA-DMB (major histocompatibility complex, class II, DM beta)
- CD276 (CD276 molecule)
- HHLA2 (HHLA2 member of B7 family)
- CD274 (CD274 molecule)
- IL12B (interleukin 12B)
